Gene set: GOBP_MEIOTIC_DNA_DOUBLE_STRAND_BREAK_FORMATION
Species: Homo sapiens
Database: MSigDB 2026.2.Hs, GO biological process
Description: meiotic DNA double-strand break formation
Exact source: GO:0042138

Members (12):
- C1orf146 (chromosome 1 open reading frame 146)
- SHOC1 (shortage in chiasmata 1)
- SPO11 (SPO11 initiator of meiotic double strand breaks)
- MEI4 (meiotic double-stranded break formation protein 4)
- TEX11 (testis expressed 11)
- ANKRD31 (ankyrin repeat domain 31)
- HORMAD1 (HORMA domain containing 1)
- IHO1 (interactor of HORMAD1 1)
- TOP6BL (TOP6B like initiator of meiotic double strand breaks)
- M1AP (meiosis 1 associated protein)
- REC114 (REC114 meiotic recombination protein)
- MRE11 (MRE11 double strand break repair nuclease)
